Fractured radius
Homo sapiens, Human Phenotype Ontology gene annotations

Identifier: HP:0003978
Parent terms: is a Abnormal morphology of the radius; is a Fractured forearm bone; is a Long-bone fracture

Genes with this phenotype in their diseases (1):
- TAPT1 (transmembrane anterior posterior transformation 1): complex lethal osteochondrodysplasia (OMIM:616897)
